microRNA set: phospholipid catabolic process (GO:0009395)
Species: Homo sapiens
Database: miEAA, GO Annotations indirect mature

microRNAs (218):
hsa-miR-373-5p, hsa-miR-769-3p, hsa-miR-3065-3p, hsa-miR-3674, hsa-miR-3619-5p, hsa-miR-1909-3p, hsa-miR-5197-3p, hsa-miR-660-3p, hsa-miR-1-3p, hsa-miR-4706, hsa-miR-548h-5p, hsa-miR-6132, hsa-miR-335-5p, hsa-miR-6800-5p, hsa-miR-4762-5p, hsa-miR-552-3p, hsa-miR-182-5p, hsa-miR-29b-3p, hsa-miR-6500-3p, hsa-miR-1184, hsa-miR-548a-3p, hsa-miR-6508-3p, hsa-miR-548ak, hsa-miR-588, hsa-miR-548f-3p,
hsa-miR-6499-3p, hsa-miR-6086, hsa-miR-29c-3p, hsa-miR-6825-5p, hsa-miR-4435, hsa-miR-135b-3p, hsa-miR-548ar-5p, hsa-miR-6890-3p, hsa-miR-4752, hsa-miR-6777-3p, hsa-miR-6730-5p, hsa-miR-4446-5p, hsa-miR-371b-5p, hsa-miR-6789-5p, hsa-miR-203a-3p, hsa-miR-616-5p, hsa-miR-4302, hsa-miR-3934-5p, hsa-miR-3177-5p, hsa-miR-6742-3p, hsa-miR-519c-3p, hsa-miR-548ab, hsa-miR-6085, hsa-miR-3614-5p, hsa-miR-150-5p,
hsa-miR-216b-5p, hsa-miR-548aq-5p, hsa-miR-374b-5p, hsa-miR-4701-5p, hsa-miR-548b-5p, hsa-miR-7106-5p, hsa-miR-548j-5p, hsa-miR-5006-3p, hsa-miR-548ad-5p, hsa-miR-1205, hsa-miR-644a, hsa-miR-622, hsa-miR-6791-3p, hsa-miR-6131, hsa-miR-7107-5p, hsa-miR-1247-3p, hsa-miR-24-3p, hsa-miR-638, hsa-miR-23b-5p, hsa-miR-4264, hsa-miR-548a-5p, hsa-miR-4695-3p, hsa-miR-6516-3p, hsa-miR-619-5p, hsa-miR-6813-5p,
hsa-miR-4755-5p, hsa-miR-6832-5p, hsa-miR-7845-5p, hsa-miR-887-3p, hsa-miR-34b-3p, hsa-miR-4524b-3p, hsa-miR-31-5p, hsa-miR-6790-3p, hsa-miR-6852-5p, hsa-miR-484, hsa-miR-548d-5p, hsa-miR-4753-5p, hsa-miR-3190-3p, hsa-miR-25-5p, hsa-miR-4524a-3p, hsa-miR-548c-5p, hsa-miR-548ae-5p, hsa-miR-4713-3p, hsa-miR-6736-3p, hsa-miR-767-5p, hsa-miR-5692a, hsa-miR-450b-3p, hsa-miR-320d, hsa-miR-519a-3p, hsa-let-7a-2-3p,
hsa-miR-3158-5p, hsa-miR-6778-3p, hsa-miR-4289, hsa-miR-548y, hsa-miR-9-3p, hsa-miR-369-3p, hsa-miR-615-3p, hsa-miR-6077, hsa-miR-589-3p, hsa-miR-548bb-5p, hsa-miR-4521, hsa-miR-548k, hsa-miR-6843-3p, hsa-miR-17-3p, hsa-miR-6802-5p, hsa-miR-766-5p, hsa-miR-302a-5p, hsa-miR-564, hsa-miR-665, hsa-miR-1281, hsa-miR-1343-3p, hsa-miR-6836-5p, hsa-miR-4726-5p, hsa-miR-633, hsa-miR-548i,
hsa-miR-8053, hsa-miR-7-5p, hsa-miR-488-3p, hsa-miR-145-3p, hsa-miR-6743-5p, hsa-miR-6829-3p, hsa-miR-7156-3p, hsa-miR-6509-3p, hsa-miR-5694, hsa-miR-4695-5p, hsa-miR-548au-5p, hsa-miR-548s, hsa-miR-148b-3p, hsa-miR-3663-5p, hsa-miR-548o-5p, hsa-miR-548az-3p, hsa-miR-411-5p, hsa-miR-6821-3p, hsa-miR-4284, hsa-miR-125a-3p, hsa-miR-4429, hsa-miR-103a-3p, hsa-miR-4772-3p, hsa-miR-5692b, hsa-miR-6516-5p,
hsa-miR-1206, hsa-miR-658, hsa-miR-377-5p, hsa-miR-6783-3p, hsa-miR-661, hsa-miR-4436b-5p, hsa-miR-548l, hsa-miR-6832-3p, hsa-miR-1224-3p, hsa-miR-107, hsa-miR-197-3p, hsa-miR-6840-3p, hsa-miR-548ap-5p, hsa-miR-455-3p, hsa-miR-623, hsa-miR-378a-5p, hsa-miR-548e-3p, hsa-miR-548am-5p, hsa-miR-1228-3p, hsa-miR-4437, hsa-miR-6722-3p, hsa-miR-548ar-3p, hsa-miR-6823-5p, hsa-miR-29a-3p, hsa-miR-374a-5p,
hsa-miR-6824-5p, hsa-miR-4495, hsa-miR-320c, hsa-miR-320a-3p, hsa-miR-548as-5p, hsa-miR-764, hsa-miR-548av-5p, hsa-miR-6833-5p, hsa-miR-5692c, hsa-miR-4688, hsa-miR-8054, hsa-miR-3187-3p, hsa-miR-3686, hsa-miR-498-5p, hsa-miR-3121-5p, hsa-miR-548ay-5p, hsa-miR-519b-3p, hsa-miR-194-3p, hsa-miR-4330, hsa-miR-23a-5p, hsa-miR-216a-5p, hsa-miR-1234-3p, hsa-miR-371a-5p, hsa-let-7g-3p, hsa-miR-320b,
hsa-miR-423-3p, hsa-miR-939-3p, hsa-miR-559, hsa-miR-342-3p, hsa-miR-21-5p, hsa-miR-6506-5p, hsa-miR-6717-5p, hsa-miR-372-5p, hsa-miR-4802-3p, hsa-miR-5681a, hsa-miR-4485-5p, hsa-miR-6848-3p, hsa-miR-670-3p, hsa-miR-548w, hsa-miR-640, hsa-miR-4640-5p, hsa-miR-2909, hsa-miR-4278
